Set: gastrointestinal stromal tumor
Species: Homo sapiens
Database: Harmonizome dataset DISEASES Curated Gene-Disease Association Evidence Scores
Description: OMIM mapping confirmed by DO. [SN]. (Human Disease Ontology, DOID_9253)
Set type: disease
Association: gene-disease associations by integrating evidence from manual literature curation
Measurement: association by literature curation

Genes (7):
SDHA BRAF SDHD SDHC PDGFRA KIT SDHB
